Gene group: Solute carrier family 58 (SLC58)
Species: Homo sapiens
Database: HGNC gene groups
Description: References: PMID:19940067.
Identifier: HGNC group 2207
Parent terms: subgroup of Solute carrier families (SLC)

Members (2):
- TUSC3 (tumor suppressor candidate 3)
- MAGT1 (magnesium transporter 1)
